Organism: Homo sapiens
Source: ChEA3 tissue library, hematopoietic
Content: genes co-expressed with the factor in samples of this tissue

Co-expressed genes (300):
TRAJ35, RP11-1217F2.19, RP4-603I14.3, ZNF266, ANKRD12, RP11-195F19.5, TBC1D4, PRMT9, LA16C-360H6.2, RP11-678B3.1, ERMN, GPATCH11, SLC4A1APP1, OR6P1, EHBP1, CTD-2583A14.10, RP11-6B6.3, GALNT10, DHODH, REEP5, TTC39C, CD2, LARGE2, CCDC196, LINGO4,
FADD, TRAV35, CEMIP2, TRIM69, PGM5, DNASE2B, PBDC1, RPL7L1P8, WDR7, AC079395.1, KPNA1, XXBAC-BPGBPG24O18.1, KCTD7, GTF2IP9, AC079325.5, OR13F1, VPS54, ZNF680P1, RP11-402J7.2, NSUN3, MTCO3P10, UBXN4, ERBIN, FRG1BP, TNKS,
RP1-37M3.8, RP4-791K14.2, NPM1P49, RP11-347H15.2, ATXN7L1, RP11-16E23.4, CD3D, ZSCAN5DP, TOB1, GARRE1, AC018512.1, YWHAQP6, RP13-228J13.10, AKIRIN1P1, RP11-34H11.3, CT476828.11, CT476828.22, RP11-548K12.8, EIF2A, RP11-1212A22.8, AL357140.1, FAM27E2, RP11-301G23.1, RP11-1217F2.22, LAMTOR5P1,
SSX13P, SUN1, CNTROB, CTB-152G17.4, CTC-398G3.1, CD200R1, UGT1A10, SDHC, RP4-798A17.5, AL049829.1, AC026954.6, STAT4, RP5-862P8.3, OR13C5, MTND5P26, RP11-160N1.8, CYCSP5, ARFRP1, RP4-669P10.19, RP11-693N9.2, VRTN, RP11-673D15.9, RP11-72I8.2, CFAP20DC, JRKL,
GGA2, PYHIN1, DNAJB14, NOL9, AC144530.1, ACBD6, CABP4, SLAMF1, CTD-2045M21.1, CXorf65, PCBD1, RPL23AP36, RP11-419C5.3, PACS1, ITPR2, RP11-119H12.1, CSGALNACT1, UTRN, EIF4A2P2, MSH5, ANXA2R, CD53, NMNAT1, ATM, RAB39A,
HELQ, ACOX2, OR2T32P, SKP1P1, TRPC1, GAPDHP59, ATP6V0A1, LDHBP1, ZNF540, IL27RA, TMEM86A, RPS12P2, DNM3, TMX2-CTNND1, STRN, RP4-590F24.1, RPL35AP15, CRYBG1, ANXA11, EML4, AC068533.7, RABEP2, SCRT1, RP11-807E13.3, ZNF578,
RPS12P5, ME3, DPPA2P1, KRT18P47, RP3-399J4.4, DCHS1, PNPLA1, GPR155, KIFBP, ATG9B, CYCSP24, BRD8, VPS13C, ZC2HC1C, ZNF852, SLC22A17, RP11-249L21.2, MPHOSPH10, GPC5, FOXA3, RPL23AP48, PLEKHA1, AC005255.3, PCDH15, PTGR3,
GTPBP8, MTSS1, FOXN3, BPIFB5P, RP11-271K11.5, SMIM23, RP5-854E16.2, CD8B, KLHL20, TYRO3P, VCP, RP3-391O22.3, KLHL36, RP11-252A24.8, ICAM2, SFRP4, PIDD1, RPS3P6, ADAM19, LPAR3, CTC-454I21.3, RBM6, EPHX2, ARMC1, RP11-526A4.1,
RASSF1, VOPP1, GS1-124K5.2, HTR7, ZNF552, CD96, RAF1P1, FAM227B, ACTG1P22, RNF180, GBP3, KAT8, CFL1P1, DNAJC7, MAP3K10, SNRNP70, SBF2, RP11-6C10.1, QSOX2, TNNT2, AFAP1, STYX, FAM184A, MTCO3P9, TBC1D27P,
SPPL3, AC008694.3, RPS12P24, ARB2A, RPL26P35, EMBP1, HNRNPA3P15, PTGER3, RP11-301M17.1, TNPO1, SLA2, RP1-179N16.3, IGSF1, DUTP6, RP11-579O24.1, ASPG, WFDC11, TRIM27, ACTG1P13, ZBP1, SETD1A, POU2F2, LENG8, GPR26, ZNF395,
CELSR1, POT1, PALB2, SPOCK2, PHKB, FAM27E3, ZNF727, DEPP1, RP11-367J7.4, ZNF493, ZNF814, RP11-343C2.9, LOC100421166, MAMLD1, BLK, SLC30A2, CRCP, RP11-815I9.3, ADAM1B, MAP4, VPS13D, STUB1, IREB2, ZSCAN25, DDX18P5,
SMIM11B, AHCYL2, CDK5RAP3, ALG13, RP4-816N1.8, PHF6, HIPK3, AC010086.1, FOXD2, PBRM1, CDR2, LIPT2, COX5BP6, TBC1D9, ISYNA1, ZDHHC20, TC2N, SON, CDC37L1, CAPN7, CEP97, DDX17, ZNG1C, INHBE, PAM16

Transcription factor: ZBTB40 (zinc finger and BTB domain containing 40)
